Compound: TAZAROTENE
Species: Homo sapiens
Database: DGIdb

Targets (8):
- BCL2 (BCL2 apoptosis regulator): NCI
- NFE2L2 (NFE2 like bZIP transcription factor 2): DTC
- PML (PML nuclear body scaffold): NCI
- RARA (retinoic acid receptor alpha): agonist; ChEMBL, GuideToPharmacology, TEND, TdgClinicalTrial
- RARB (retinoic acid receptor beta): agonist; ChEMBL, GuideToPharmacology, TEND, TdgClinicalTrial
- RARG (retinoic acid receptor gamma): agonist; ChEMBL, GuideToPharmacology, TEND, TTD, TdgClinicalTrial
- RXRB (retinoid X receptor beta): TEND, TdgClinicalTrial
- TP73 (tumor protein p73): NCI
